# NLS-dependent protein nuclear import complex

Organism: Schizosaccharomyces pombe
Source: Gene Ontology annotations
Aspect: cellular component
Evidence codes: IBA biological aspect of ancestor

A dimer consisting of an alpha and a beta-subunit that imports proteins with an NLS into the nucleus through a nuclear pore.

Genes annotated directly (2):
- cut15 (karyopherin alpha Cut15): part of, IBA
- imp1 (importin alpha family nuclear import signal receptor adaptor Imp1): part of, IBA

Identifier: GO:0042564
Parent terms: is a nucleocytoplasmic transport complex
